Organism: Danio rerio
Source: FishEnrichr library GO Biological Process 2018
Set type: genes annotated to a Gene Ontology biological process

Genes (51):
loxl2a col27a1b ap1s1 col11a1b gfod2 col15a1b serpinh2 atp1a1a si:dkey-14d8 col28a1b scara3 serpinh1b colq col8a1a col27a1a fam234b postnb col5a3a col28a1a loxl3a col9a1a col8a1b col28a2a fam234a serpinh1a
mmp9 dpt postna col17a1b col17a1a loxl2b col9a3 loxl3b col5a2b col1a2 zmp:0000000760 col9a2 uxs1 col18a1b lum si:dkeyp-44a8 si:dkey-61l1 col5a2a LOC100537277 fbln1 emid1 col18a1a col1a1b col5a3b ch1073-291c23
col5a1

Gene set: extracellular matrix organization (GO:0030198)
